Compound: sertraline
Species: Homo sapiens
Database: DSigDB
Evidence: approved drug, ChEMBL activity

Targets (7):
- DRD1 (dopamine receptor D1): Potency 11220.2 nM; Potency 10000.0 nM
- CDK1 (cyclin dependent kinase 1)
- ATXN2 (ataxin 2): Potency 14125.4 nM; Potency 25118.9 nM
- IDH1 (isocitrate dehydrogenase (NADP(+)) 1): Potency 10322.5 nM
- CFL1 (cofilin 1)
- TP53 (tumor protein p53)
- JUN (Jun proto-oncogene, AP-1 transcription factor subunit)
